Transcription factor: SEBOX (SEBOX homeobox)
Species: Homo sapiens
Database: ChEA3 tissue library, adipose
Content: genes co-expressed with the factor in samples of this tissue

Co-expressed genes (300):
DCDC2B, RP11-21M7.2, H1-4, RP11-123C21.3, PRDX2P3, DST, RP11-95P9.1, RP11-797J4.1, RP11-506H20.2, TRIO, RP11-486G15.1, LSM1P1, RP11-767L7.2, MDN1, C17orf78, RP11-100E13.3, RP11-648L3.1, DDX18P5, RP11-235E17.2, SHMT1P1, RP11-432B6.1, PRKDC, NDUFA9P1, TVP23CP1, APOBEC4,
HMCN1, ATG12P2, RP11-792A8.3, RP11-5N19.3, GOLGA3, FOXK1, DYNC2H1, TBCAP2, TAS2R50, RP11-420B22.2, RP11-420K10.1, TPMTP2, RP5-979D14.1, AHNAK2, BNC2, RP11-40B20.1, H4C3, C4orf17, CTD-2339M3.1, BIRC6, RP11-709A23.2, CLDN20, RP11-631M21.7, RP11-454F8.2, SLC7A14,
SLC25A39P1, CPLANE1, ANGPTL3, CTD-2375G15.1, MAP1LC3BP1, RP11-81B10.2, DYNC1H1, RP11-673D15.7, ZBED6, RNF213, RP11-1060J15.3, ITGB3, TAS2R19, CHP2, RP11-767L7.1, BTBD18, INSYN2A, CTBP2P8, PCDHGB8P, TAS2R30, POFUT3, RP1-305G21.1, ZNF407, TPST2P1, REV3L,
NOTCH2, RP11-108A14.2, CEP295NL, RIMKLBP2, AC004945.1, ENPP7P12, AK3P5, ALMS1, RP11-3K24.3, H3C11, RP1-76C18.1, RP11-18B3.3, RP11-211A18.2, PCDHGA8, RALGAPA1P1, AC114812.9, SNRPGP18, AC006355.3, SUMO2P14, TMPPE, PCDHGB9P, EFCAB5, PRDM5, TAS2R31, RP11-39E3.5,
FAT1, AC006994.1, HUWE1, MAPK6P3, KCNV2, DNM1P47, ZFYVE26, CDHR5, PRH2, AC016549.1, DPYSL2, HERC2, FCF1P5, RP11-484L7.2, PSMD10P1, H2BC4, RPL39P26, H2AC20, PUS7L, RP11-17G11.1, GRIK1, UBE2CP1, UBR4, RDH16, H4C11,
TAS2R63P, GGNBP1, H1-1, ATP1B1P1, KIAA0825, VPS13B, TAS2R13, TOR1AIP2, KLHL11, RFX8, H2AC8, RP11-1029M24.4, AC003989.3, RP11-646I6.3, PHB1P2, TRPM7, RPL7AP65, RPL31P58, POU5F1P4, SACS, CTC-287O8.1, CYCSP23, ZNF516, KRT18P63, H2AC21,
MCM9, TAS2R46, RP11-235P11.1, ZNF236, CFL1P1, HTR3B, AC073052.1, PSD3, AP004290.1, HNRNPA1P29, POLHP1, RP3-355L5.3, RP11-508N12.3, RP3-522J7.5, ABL2, PCNX4, RBM15, HSPE1P26, AC005086.3, H3C3, AC096921.2, SMG1P3, NAV3, ANXA13, AC083875.2,
CTD-2062A1.2, SRD5A1, RP11-203I2.2, LHFPL5, NEK10, RP11-541M12.3, PRDM7, H1-3, HSP90AB4P, TFPI, RP11-253M7.3, RP11-393I2.2, TIGD1, EFCAB6, PLEC, NF1, XYLB, RP11-274J7.3, EFCAB12, SLC22A25, CTD-2007H13.1, DDX18P1, UTP20, AC002366.3, SCART1,
RP4-728D4.3, RP11-525G12.1, DDHD1, ADAM32, SNRPCP19, PIK3C2G, NOL9, SRMP2, SCD5, SLIRP-OT1, FAM216B, AC008072.1, UBE3D, SLC60A2, RP11-436M15.1, HMGN1P7, RP11-5P18.1, GADL1, CTC-250P20.1, H3C1, CYP20A1, XRCC2, RP11-176H8.1, DYNLT4, H4C2,
CSMD2, AP000705.8, H4C4, CCDC169, IGFL4, RP1-34B20.21, ZNF460, GPR52, RP11-386I23.1, HMGB1P7, RP11-453N18.1, KIAA0586, SNX29, ANKRD28, H2BC5, UGT1A1, RP11-160A9.3, FOSL1P1, ITPR3, RP11-479F13.1, AIG1P1, SERPINA10, H3C2, GCN1, ZNF264,
APELA, ADGRD2, RP11-568G11.4, TPH2, H2AC11, ERVW-1, RP11-430L17.1, COLEC12, H1-5, RP11-157K17.5, FP325331.1, CTD-2566J3.2, H2BC10, RPL23AP36, EGFR, CBX5, SMG1P1, RIMKLBP1, ZNF814, ZNF587B, MFSD1P1, ZNF81, RP11-349G13.1, RPL35AP23, RPLP1P13,
RP11-1017G21.3, RP11-556O9.4, ZNF8, OR4F3, ATP10B, H2AC16, H2AC17, RPL12P29, ALG11, RP11-132J14.3, HMGN1P12, ACSM2A, FBXO15, ERCC6L2, TBC1D32, TCAF2, RP11-578F21.1, KDM5A, CCDC30, H2BC11, DNAH7, SAMM50P1, POLR3DP1, SFT2D2, H2AC12
